Organism: Drosophila melanogaster
Source: Gene Ontology annotations
Aspect: molecular function
Evidence codes: IBA biological aspect of ancestor; IEA electronic annotation; IMP mutant phenotype; ISS sequence or structural similarity

Genes annotated directly (2):
- Chs2: enables, IMP PMID:40920808; IEA; ISS; IBA
- kkv (krotzkopf verkehrt): enables, IMP PMID:36689563; IMP PMID:40920808; IEA; IBA

GO term: chitin synthase activity
Catalysis of the reaction: UDP-N-acetyl-D-glucosamine + [->4)-N-acetyl-beta-D-glucosaminyl-(1-](n) = UDP + [->4)-N-acetyl-beta-D-glucosaminyl-(1-](n+1).
Identifier: GO:0004100
Parent terms: is a acetylglucosaminyltransferase activity
